# Myocardium

Organism: Homo sapiens
Source: Enrichr library Jensen TISSUES
Set type: genes or proteins expressed in a tissue or cell type
Resource: http://tissues.jensenlab.org/

Genes (11):
- TET1 (tet methylcytosine dioxygenase 1)
- EXTL1 (exostosin like glycosyltransferase 1)
- HLA-DOB (major histocompatibility complex, class II, DO beta)
- DSE (dermatan sulfate epimerase)
- SPTLC1 (serine palmitoyltransferase long chain base subunit 1)
- GLS (glutaminase)
- TNNI3 (troponin I3, cardiac type)
- TERF2 (telomeric repeat binding factor 2)
- VPS51 (VPS51 subunit of GARP complex)
- GLS2 (glutaminase 2)
- SULT1E1 (sulfotransferase family 1E member 1)
